BLOC-3 complex
Sus scrofa, Gene Ontology annotations

A protein complex required for the biogenesis of specialized organelles of the endosomal-lysosomal system, such as melanosomes and platelet dense granules. The human complex contains the Hps1 and Hps4 proteins.

Identifier: GO:0031085
Parent terms: is a BLOC complex
Aspect: cellular component
Evidence codes: IBA biological aspect of ancestor; IEA electronic annotation

Genes annotated directly (1):
- HPS1 (HPS1 biogenesis of lysosomal organelles complex 3 subunit 1): part of, IBA; IEA
